Gene list: PMC6308911-mmc1.xlsx-ENCODE IR IGH NGH-Unnamed 26 INSR
Species: Homo sapiens
Database: Enrichr library Rummagene kinases
Study: PMC6308911
Set type: gene sets mined from supplementary tables of open-access papers
Resource: https://rummagene.com/

Genes (79):
ACVR2A AGFG2 ANGPT4 ANK3 ANO4 APOB AR AVPR1A BCL2L1 CERS4 COL7A1 CRISPLD2 CYP7B1 DAB1 DNASE1L1 DUSP2 DYNC1I1 EGFL6 ENPP5 EPHB3 EPHX2 F3 FAM111A FMO1 FZD3
GABRA5 GLYCTK GNG11 GPRC5C HOPX IGF2BP1 IGSF10 IL17RC IL6 KAZALD1 KCNAB1 KIT LARP6 LRFN4 LRRC4C MTUS1 MX1 MX2 NCKAP5 OLFM2 OLFML1 PCDH9 PDE3A PFKL PSPH
RAMP1 RARRES2 RBMS3 RPA2 RUNX1T1 SAA1 SAA2 SCN3A SDK1 SERPINB9 SFRP2 SFRP4 SLC16A12 SLCO4C1 SMPDL3A SPATA13 SPOCD1 TAFA2 TBC1D1 TERF1 TLR3 TMEM119 TNFRSF10A TNFRSF10B TNFRSF10C
TNFRSF10D TPM2 XRCC1 ZRANB2
